Organism: Mus musculus
Source: miEAA, miRTarBase mature

microRNAs (1):
- mmu-miR-5135

microRNA set: Sult1b1
